Organism: Mus musculus
Source: miEAA, GO Annotations indirect mature

microRNAs (26):
- mmu-miR-1199-5p
- mmu-miR-136-5p
- mmu-miR-15a-5p
- mmu-miR-15b-5p
- mmu-miR-16-5p
- mmu-miR-181a-5p
- mmu-miR-1907
- mmu-miR-1930-5p
- mmu-miR-195a-5p
- mmu-miR-26a-5p
- mmu-miR-3074-5p
- mmu-miR-3093-5p
- mmu-miR-3102-3p
- mmu-miR-322-5p
- mmu-miR-329-3p
- mmu-miR-340-5p
- mmu-miR-3473c
- mmu-miR-362-3p
- mmu-miR-466f-3p
- mmu-miR-466i-3p
- mmu-miR-466m-3p
- mmu-miR-466o-3p
- mmu-miR-497a-5p
- mmu-miR-539-5p
- mmu-miR-706
- mmu-miR-7b-5p

microRNA set: dermatan sulfate catabolic process (GO:0030209)
